# response to isoquinoline alkaloid

Organism: Homo sapiens
Source: Harmonizome dataset GO Biological Process Annotations 2025
Set type: biological process
Association: gene-biological process associations from curated gene annotations
Measurement: association by literature curation

Any process that results in a change in state or activity of a cell or an organism (in terms of movement, secretion, enzyme production, gene expression, etc.) as a result of an isoquinoline alkaloid stimulus. An isoquinoline alkaloid is any member of a group of compounds with the heterocyclic ring structure of benzo(c)pyridine which is a structure characteristic of the group of opium alkaloids. (Gene Ontology, GO_0014072)

Genes (3):
DRD2, DRD3, PRKCG

Link: http://amigo.geneontology.org/amigo/term/GO:0014072
